Organism: Dictyostelium discoideum
Source: Gene Ontology annotations
Aspect: cellular component
Evidence codes: IBA biological aspect of ancestor

Genes annotated directly (2):
- drpp40 (RNase MRP protein subunit): part of, IBA
- pop5 (RNase MRP protein subunit): part of, IBA

Further genes annotated to more specific terms (7):
- pop4 (RNase MRP protein subunit)
- drpp21 (RNase P protein subunit)
- DDB_G0288897 (hypothetical protein)
- DDB_G0282155 (hypothetical protein)
- drpp20 (RNase MRP protein subunit)
- pop1 (RNase MRP protein subunit)
- drpp30 (RNase MRP protein subunit)

GO term: multimeric ribonuclease P complex
A ribonuclease P complex that generally contains a single RNA molecule and several protein molecules. Examples of this complex are found in Archaeal species.
Identifier: GO:0030681
Synonyms: multimeric RNase P complex
Parent terms: is a ribonuclease P complex
Child terms with annotated genes: nucleolar ribonuclease P complex (8)
